Organism: Homo sapiens
Source: miEAA, NPInter mature

microRNAs (1):
hsa-miR-142-3p

microRNA set: PIK3CG
